Organism: Mus musculus
Source: DIANA-TarBase v9

Targets supported by HITS-CLIP (24):
Zbtb7b, Pptc7, Ralgapa1, Akap12, Ccnd3, Klf4, Hr, Ndufa5, Wasl, Rab10, Huwe1, Tmem245, Plin2, Ptpre, Osmr, Vim, Hook1, Chchd4, Mdfic, Zmiz2, Ddx6, Anp32b, Snx3, Xiap

microRNA: mmu-miR-367-3p
